Structure: jaw primordium
Species: Mus musculus
Database: Alliance of Genome Resources curated wild-type expression
Identifier: EMAPA:32901
Parent terms: part of oral region
Child terms with annotated genes: jaw primordium mesenchyme (59); jaw primordium epithelium (93); upper jaw primordium (1816); lower jaw primordium (21)
Aspect: anatomical structure
Further genes annotated only to more specific terms: 1845

Genes expressed here (26):
- Barx1 (BarH-like homeobox 1): (TS19, RNA in situ) PMID:15809042
- Bmpr1a (bone morphogenetic protein receptor, type 1A): (TS20, RNA in situ) PMID:7750489
- Col2a1 (collagen, type II, alpha 1): (TS20, RNA in situ) PMID:9119111; (TS19, RNA in situ) PMID:9119111
- Ctcf (CCCTC-binding factor): (TS20, RNA in situ) PMID:21288905
- Dkk2 (dickkopf WNT signaling pathway inhibitor 2): (TS20, RNA in situ) PMID:15759274
- Fgf18 (fibroblast growth factor 18): (TS19, RNA in situ) PMID:33034111; (TS20, RNA in situ) PMID:33034111
- Frg1 (FSHD region gene 1): (TS20, immunohistochemistry) PMID:27234941
- Frs2 (fibroblast growth factor receptor substrate 2): (TS19, RNA in situ) PMID:15094036
- Frzb (frizzled-related protein): (TS20, RNA in situ) PMID:9671940
- Lgr5 (leucine rich repeat containing G protein coupled receptor 5): (TS19, RNA in situ) PMID:24616052
- Mdk (midkine): (TS19, RNA in situ) PMID:1689730
- Mpp1 (membrane protein, palmitoylated): (TS20, RNA in situ) PMID:17584769
- Pitx2 (paired-like homeodomain transcription factor 2): (TS20, RNA in situ) PMID:24616052
- Pou5f1 (POU domain, class 5, transcription factor 1): (TS19, immunohistochemistry) PMID:21073982
- Rala (Ras like proto-oncogene A): (TS20, RNA in situ) PMID:11025226
- Ralb (Ras like proto-oncogene B): (TS20, RNA in situ) PMID:11025226
- Runx2 (runt related transcription factor 2): (TS19, RNA in situ) PMID:10072783; (TS19, knock-in reporter) PMID:10072783
- Sfrp2 (secreted frizzled-related protein 2): (TS19, RNA in situ) PMID:9853965
- Shox2 (SHOX homeobox 2): (TS20, RNA in situ) PMID:18514492
- Smoc2 (SPARC related modular calcium binding 2): (TS20, RNA in situ) PMID:22152679
- Sox9 (SRY (sex determining region Y)-box 9): (TS20, RNA in situ) PMID:9119111; (TS19, RNA in situ) PMID:9119111
- Spag5 (sperm associated antigen 5): (TS20, RNA in situ) PMID:23351521
- Spred2 (sprouty-related EVH1 domain containing 2): (TS20, knock-in reporter) PMID:20882678
- Wnt2b (wingless-type MMTV integration siteWNT): (TS19, RNA in situ) PMID:11507767
- Yap1 (yes-associated protein 1): (TS19, immunohistochemistry) PMID:21073982
- Zeb2 (zinc finger E-box binding homeobox 2): (TS19, RNA in situ) PMID:16957952
